Relations of Homo sapiens ERN1 in curated interaction databases, through Pathway Commons

ERN1 interacts with ADAL (IntAct) [PMID 32814053]; ADIPOQ (BioGRID) [PMID 33961781]; AGFG1 (HPRD) [PMID 16680093]; AK8 (IntAct) [PMID 32814053]; APOC3 (BioGRID) [PMID 33961781]; ARL6IP4 (IntAct) [PMID 32814053]; ASH2L (IntAct) [PMID 32814053]; ASIC4 (IntAct/BioGRID) [PMID 32814053, 33961781]; ATF6 (BioGRID) [PMID 34623328]; BAHD1 (IntAct) [PMID 32814053]; BAK1 (HPRD) [PMID 16645094]; BAX (IntAct/HPRD) [PMID 16645094]; BCL2 (IntAct) [PMID 16645094]; BCL2L1 (IntAct) [PMID 16645094]; BCL2L11 (BioGRID) [PMID 31368599]; C3orf52 (BioGRID) [PMID 33961781]; CD209 (IntAct) [PMID 32814053]; CDKN1A (IntAct) [PMID 32814053]; CLEC12B (BioGRID) [PMID 33961781]; CNPY3 (BioGRID) [PMID 36966971]; COPS5 (BioGRID/HPRD) [PMID 15234121, 17951406]; DERL1 (BioGRID) [PMID 19135427]; DERL3 (BioGRID) [PMID 19135427]; DNAJA3 (IntAct) [PMID 32814053]; DPF1 (IntAct) [PMID 32814053].
ERN1 interacts with FBXL21P (BioGRID) [PMID 25225294]; FBXO11 (BioGRID) [PMID 25225294]; FCER1A (BioGRID) [PMID 33961781]; FOXO3 (BioGRID) [PMID 10995739]; GABPB1 (IntAct) [PMID 32814053]; GTF2A1 (IntAct) [PMID 32814053]; HLA-DQA1 (BioGRID) [PMID 33961781]; HMGCS1 (BioGRID) [PMID 35271311]; HSP90AA1 (BioGRID/HPRD) [PMID 12446770]; HSPA1A (DIP) [PMID 20625543]; HSPA1B (DIP) [PMID 20625543]; HSPA5 (IntAct/DIP/BioGRID/HPRD) [PMID 12637535, 21118962, 26551274, 27238082, 32149426]; INCA1 (IntAct) [PMID 32814053]; LARP4B (IntAct) [PMID 32814053]; LSMEM2 (BioGRID) [PMID 33961781]; LYPD4 (IntAct/BioGRID) [PMID 28514442]; MAP3K5 (IntAct/BioGRID/HPRD) [PMID 12050113, 25241761, 25797626]; MARCHF5 (BioGRID) [PMID 31368599]; NMI (BioGRID) [PMID 24936061]; NTAQ1 (IntAct/BioGRID) [PMID 28514442, 33961781]; OS9 (IntAct/DIP) [PMID 26551274]; OTUB1 (BioGRID) [PMID 25225294]; OTUD7B (IntAct) [PMID 32814053]; P4HB (BioGRID) [PMID 32149426]; PCDHGB5 (BioGRID) [PMID 33961781].
ERN1 interacts with PDIA6 (BioGRID) [PMID 32149426]; PELI3 (IntAct) [PMID 32814053]; PER1 (IntAct) [PMID 32814053]; PLEKHG4 (IntAct) [PMID 32814053]; PLEKHS1 (IntAct) [PMID 32814053]; POLA2 (IntAct) [PMID 32814053]; PSEN1 (BioGRID/HPRD) [PMID 10587643]; RIPK1 (BioGRID) [PMID 25476903]; RIPK2 (BioGRID) [PMID 34623328]; RNF13 (BioGRID) [PMID 23378536]; RPS27A (DIP) [PMID 26551274]; SCGB2A2 (IntAct/BioGRID) [PMID 28514442]; SEC24A (IntAct) [PMID 25742138]; SEC24B (IntAct) [PMID 25742138]; SEC24C (IntAct) [PMID 25742138]; SEC24D (IntAct) [PMID 25742138]; SEC61A1 (BioGRID) [PMID 28504640]; SEC61B (BioGRID) [PMID 28504640, 35271311]; SEC63 (BioGRID) [PMID 28504640]; SEL1L (IntAct/DIP/BioGRID) [PMID 19135427, 26551274]; SLC6A1 (BioGRID) [PMID 33961781]; SLC7A8 (IntAct) [PMID 32814053]; SOCS6 (IntAct) [PMID 32814053]; SPATS1 (IntAct) [PMID 32814053]; SRPK2 (IntAct/BioGRID) [PMID 23602568].
ERN1 interacts with STUB1 (BioGRID) [PMID 25225294]; SYT2 (BioGRID) [PMID 33961781]; SYVN1 (IntAct/DIP/BioGRID/HPRD) [PMID 18369366, 19135427, 26254280, 26551274]; TAFA2 (BioGRID) [PMID 33961781]; TAOK3 (IntAct/BioGRID/HPRD) [PMID 11278723]; TMTC1 (IntAct) [PMID 32814053]; TNFRSF1A (HPRD) [PMID 16680093]; TP53 (BioGRID) [PMID 26254280]; TRAF2 (IntAct/BioGRID/HPRD) [PMID 10650002, 11278723, 12843613, 25225294, 25241761, 25797626]; TRAF6 (BioGRID) [PMID 23942232]; UBA52 (DIP) [PMID 26551274]; UBB (DIP) [PMID 26551274]; UBC (IntAct/DIP) [PMID 18369366, 26551274]; UBE2A (IntAct) [PMID 32814053]; UCHL1 (BioGRID) [PMID 25225294]; USP14 (BioGRID) [PMID 19135427, 24951540]; VIRMA (BioGRID) [PMID 29507755]; WBP1L (IntAct) [PMID 32814053]; YIPF5 (IntAct) [PMID 25742138]; ZNF341 (IntAct) [PMID 32814053]; ZNF829 (IntAct) [PMID 32814053]; ZNG1A (IntAct) [PMID 32814053]; ZNRF4 (IntAct/BioGRID) [PMID 28514442, 33961781].